Gene list: intermediate stratum of TG
Species: Mus musculus (genes given as human orthologs)
Database: Harmonizome dataset Allen Brain Atlas Adult Mouse Brain Tissue Gene Expression Profiles
Set type: tissue
Association: gene-tissue associations by differential expression of gene across tissues
Measurement: gene expression by in situ hybridization

High expression (189):
ADRA2B, LMTK3, CYSLTR2, NEUROD4, C2CD4C, TTPA, MTHFD1, PSD4, SLC5A12, INAVA, LOC152586, BTN2A2, DSG4, NAGLU, PRSS41, PIKFYVE, TMPRSS3, OPLAH, RNF141, ZFP37, ZNF689, SCRT2, SLCO4C1, FFAR3, NRN1L,
TTLL10, CRACR2A, PAPLN, CXCL6, VN1R4, CCDC17, BCL10, RETSAT, IGSF6, PPP3R2, RPL27, CLP1, MRC1, PDE6B, ADH4, RAG2, UBE2M, RNF122, SREK1, ZNF726, PKHD1, FXYD3, MAGEB5, CCDC169-SOHLH2, RBPMS,
CDH24, RRP15, PPARA, MAK16, MFSD1, SYS1, MBNL1, ZMIZ2, FCRL1, ZNF467, FAM151B, RUMY1, C19orf67, PSMB10, DGKA, LCT, DYDC1, EFHC1, SLC2A2, PITX2, TST, MPL, WWTR1, RAMP1, KCND1,
NTNG2, OR14J1, TBX22, PLB1, P4HB, ZDHHC12, NFKBIB, NEUROG1, LGALS4, CCR2, RNASE11, PAX3, DIP2C, KRT5, ST18, USP4, SLFN12L, RAB28, SYDE1, ANXA10, MCM6, MUC20, METTL15, NUDT13, FBXO47,
ESRRB, ATM, DPY19L2, LLGL1, PDS5A, KRT81, RRAS2, TUFM, RASL10A, SPIDR, LPXN, RAB11A, SLC12A5, NKIRAS2, PPP2R3A, YWHAE, ITGAL, RPL17, CXorf66, MLYCD, SLC25A29, TDRD5, FUCA1, MAB21L1, VTN,
TIMM9, REG1B, RPTN, NSUN7, MUSTN1, ATF7IP2, SP1, LYPD6B, GHRL, CEP57L1, DDX24, INSC, MEIOB, CCL25, COMMD9, KBTBD4, ZNF205, OR9A2, C1QB, SBF1, TMEM106A, USP44, IL10, WDR73, PIGL,
CA14, TNFAIP6, IZUMO1, KLF2, ZNF23, GPR160, TFAP2B, LAMC3, DDR2, RFX6, TMEM238, PKIB, ZNF558, NOVA1, TRAF4, USP40, RNASE1, HOATZ, MINPP1, EIF4EBP2, WIPI1, MS4A3, MDGA2, TANC1, PHTF1,
CHORDC1, ARRB2, SPRY4, HOXA9, PIAS2, ZNF799, CRYZL1, PRDM11, C7orf25, KLB, TAS2R16, GC, ARID1B, COL4A6

Low expression (225):
GALNT4, ABHD2, MUC13, DAPK2, CDCA7, GASK1A, FBP2, TNFRSF8, CD320, CCL22, GEMIN4, RNF222, LEO1, SRPX, RAB3B, RNPEPL1, CPNE2, GLMP, DERA, KRT28, NTN1, RCC1L, ZBTB22, CFAP68, ATF3,
ACOT8, ZXDC, ADM, DCBLD1, PELI3, GSTA3, DNAH2, PAFAH2, EMCN, MCRS1, MEPE, NUF2, MLANA, WNT4, ENOX2, DNAJC16, MYLK3, APOF, NFIL3, ARG1, ALPG, LDLRAD3, ZDHHC4, CCDC182, P2RX3,
NUAK1, BUB1, CEP152, RNPS1, SLC67A2, LRMDA, GRIN3B, STK4, GCC2, ACTN4, NSMCE1, RPL7L1, EIF4EBP1, NCAPG, ABCB4, NAT8B, ERAS, FGF6, FGF5, PPM1D, EPB41L5, SEMA3A, COQ8B, C5orf63, OTOL1,
EARS2, B3GNT8, BAIAP2L1, SLC2A10, JMJD8, EPS8L3, EPX, MRPL32, CLPTM1L, TMEM53, ETAA1, CNR2, GUF1, SYNC, OTUD4, ARF3, ASPN, SLC41A3, TSPEAR, MYOZ1, LARP1, ABRACL, MRPL41, DNAJA4, TRMT10A,
SLC9A3, PRR9, ADAM2, SPACA1, SLC35F6, ARHGAP5, AP3S2, TLR8, PLBD1, BCL7C, PLET1, MRPL57, VWA5A, BCORL1, GOLGA4, CLDN8, CABLES1, ZRANB3, UBE2G2, EPB42, LOX, SOCS6, CDCA2, C12orf60, SLC5A7,
MZF1, MRPS23, SERP1, ZBP1, MMP3, SRBD1, D2HGDH, INTS9, PCMTD1, CREB3L3, VPREB3, CRYGS, TGFBR1, FRG1, RHEBL1, CHRNA1, ACADSB, IL17B, TMEM45B, PARN, FMO5, MEP1A, TWSG1, CDC34, HOMER2,
MNX1, FANCG, KPRP, RAB22A, MOB3A, LTF, SPMIP9, ANXA4, DLX1, RFTN2, SNX5, APOC2, NTN3, ARF6, CLDN14, NIPSNAP3A, GLOD5, CTDSPL, ITGB3, CRP, FGL1, TMEM139, PTGR1, SELL, TMEM237,
FSTL4, ZNF750, DCAF10, TRMT6, CDCP2, TAS2R7, BLOC1S3, SMG5, LMX1B, ZDHHC13, SNX8, TM6SF1, STEAP4, TBXAS1, MPP4, ME2, RNF224, PKP3, HSCB, ALPK2, ZNF394, LMO7, FABP6, TXN, KPLCE,
RTP1, ZFAND5, POMGNT2, YAP1, PADI1, METRNL, PRKAB1, NR5A1, KIF12, FBXO6, TTLL3, KRTCAP2, CASK, NFE2L2, SCN9A, JMJD4, DNAL1, GLS, KLHL15, TMEM101, GSTO2, CYTIP, FAM76B, MPG, WNT7A
